Organism: Caenorhabditis elegans
Source: WormEnrichr library GO Biological Process AutoRIF Predicted zscore
Set type: genes predicted for the term from their co-expression with genes already linked to it

Genes (200):
B0198.3, prhg-1, T12A7.2, znf-474, egl-30, snt-4, cest-19, F28E10.1, nrsn-1, unc-103, gbb-2, C29H12.6, npr-2, cdka-1, glb-24, dop-5, pdl-1, F10E7.9, T13H5.1, dmsr-8, trk-1, gpr-158, nssp-70, che-2, cha-1,
slo-1, jip-1, seb-3, rgs-6, mfsd-6, dop-1, ilcr-1, unc-104, cpna-5, gpa-7, acy-2, Y73F8A.5, sre-23, clip-1, nep-21, jnk-1, glc-3, K09F5.6, unc-80, tbc-16, lgc-4, pdf-1, rgs-1, unc-3, abts-3,
ckk-1, sto-2, che-12, syd-1, ptp-1, ZK287.1, ZK265.7, plc-1, amt-3, unc-43, F54E4.3, cah-2, sad-1, gar-2, F19C6.3, cah-6, npr-3, unc-2, kcnl-3, nlr-1, lim-4, ptl-1, unc-18, rbf-1, ssr-2,
rgs-3, unc-86, Y9C2UA.1, DH11.5, tyra-3, unc-24, F32B5.7, kcnl-1, tag-180, srsy-2, mpz-1, syg-1, W03G11.4, cal-4, unc-53, H01G02.3, nrx-1, unc-10, aex-3, clh-2, T28D6.4, pitp-1, nca-2, sem-4, rhgf-1,
unc-7, glb-25, C26D10.6, pde-4, F20D6.8, twk-17, unc-73, flp-34, Y106G6G.2, egl-2, zig-8, ZC581.9, cmk-1, exc-7, twk-43, W05H12.1, pghm-1, snt-3, ncx-4, B0563.6, R05G6.10, bbs-8, tpa-1, shw-1, arrd-17,
frm-3, unc-13, sol-1, pde-1, exp-2, unc-58, lgc-39, sipa-1, F21C10.3, sue-1, shk-1, ptp-3, ast-1, lntl-1, ida-1, apt-9, acy-1, unc-41, nlp-8, inx-1, ubc-17, arcp-1, unc-36, sbt-1, inpp-1,
F53C3.5, dgk-5, bug-1, F07A5.4, pag-3, zag-1, glr-5, Y67A10A.7, F54G2.1, unc-9, gbb-1, cka-2, nhr-1, lge-1, frpr-9, VM106R.1, H10E21.5, tbc-7, madd-4, rga-6, marc-5, unc-79, arrd-15, F21D12.3, ric-19,
cab-1, unc-1, frm-8, dyf-6, nep-11, unc-14, Y54G2A.26, fmil-1, K05F1.6, lad-2, gpcp-1, cutl-26, mapk-15, T28D6.5, ccb-1, glr-1, ckr-2, kin-29, qui-1, Y43F8C.3, plx-2, daf-19, Y102A11A.9, H10D18.1, olrn-1

Set: regulation of cell communication (GO:0010646)
